# nhr-76 (Nuclear hormone receptor family member nhr-76)

Organism: Caenorhabditis elegans
Source: TFLink, small- and large-scale evidence

Targets (294):
acdh-9, acs-7, adss-1, afmd-1, agt-2, ain-1, ajm-1, alg-5, algn-13, algn-5, amt-4, apb-1, aqp-9, arf-6, arrd-19, atad-3, atg-18, atp-1, atx-2, best-24, bet-2, cap-2, cbp-1, ccdc-47, cct-8,
cdc-48.1, cdk-7, cdk-9, cept-2, chd-1, chst-1, clec-126, clec-53, clsp-1, cnk-1, coa-3, cogc-2, cogc-3, col-72, cox-5A, cox-5B, cpf-2, cpsf-1, crh-1, cyc-2.1, cyld-1, dad-1, ddp-1, dhs-8, din-1,
disl-2, dlst-1, dnj-13, dnj-19, dnj-29, dnj-9, dpy-27, dpy-30, drap-1, drr-2, dvc-1, ears-2, ech-5, eef-1A.1, eef-2, eel-1, egg-5, egl-30, ekl-4, epg-9, epn-1, erfa-3, exc-5, fbxa-65, fbxb-58,
fbxb-85, fbxc-44, fld-1, frg-1, fust-1, gcn-1, gcy-33, gei-6, gly-13, gmps-1, gob-1, gpa-7, gpap-1, gtsf-1, hach-1, haf-6, har-1, hex-3, his-1, his-3, his-48, hlh-30, hpr-17, hsp-3, hsp-60,
hsp-90, hsr-9, hxk-2, icd-2, idhg-1, ifet-1, iff-2, ima-1, imb-3, immt-1, ins-39, ipla-1, jhdm-1, klp-18, knl-3, krr-1, kvs-3, larp-1, lec-1, lec-4, lev-9, lin-15B, lin-53, lin-54, lin-66,
lpd-7, maa-1, mans-3, math-33, mcrs-1, mcu-1, mdl-1, mdt-19, mef-2, mekk-3, mex-1, mig-22, miz-1, mlcd-1, mog-4, mom-1, mpz-3, mrck-1, mrg-1, mrpl-15, mrpl-23, mrpl-45, mrps-28, mtcu-2, mtss-1,
myrf-2, nhl-2, nhr-119, nhr-12, nhr-178, nhr-202, nhr-255, nhr-47, nhr-48, nhr-50, nhr-68, nhr-79, nipi-3, nmad-1, npp-6, npp-8, nra-2, nra-3, nrde-2, nspc-17, ntl-11, ntl-2.1, otub-2, pbrm-1, pbs-7,
pcaf-1, pck-2, pcn-1, pcrg-1, pde-12, pdi-3, pgph-3, phm-2, piit-1, pinn-1, pkg-2, plpp-1.3, plrg-1, pmp-2, pms-2, pqn-71, psd-1, puf-9, pvf-1, rab-7, ran-3, rbc-2, rbg-2, rbm-26, rbm-3.1,
rbm-3.2, rde-10, reps-1, rnf-121, rnp-6, rocf-1, rpac-19, rpl-11.2, rpl-12, rpl-14, rpl-15, rpl-18A, rpl-3, rpl-35, rpl-7A, rpl-9, rpn-7, rps-12, rps-15, rps-19, rps-20, rps-28, rps-3A, rps-4, rsl-24D1,
rsp-1, rsp-2, rsp-8, rsr-1, rtfo-1, sas-5, scc-2, sco-1, sec-15, sec-61.G, serp-1.1, set-16, set-21, set-4, ska-3, slrp-1, smc-4, smg-2, smu-1, sor-3, spc-1, spcs-2, spd-5, spe-39, spe-48,
spn-4, spt-16, sqd-1, srbc-3, sre-1, sre-23, srh-16, sri-5, srpa-68, sup-26, swsn-3, sym-4, taf-10, taf-11.3, tag-340, tasp-1, tbc-14, tbg-1, tre-1, tsp-21, ttc-7, ttyh-1, tub-2, uba-5, ubc-12,
ubc-3, ubc-9, ubl-5, ubq-2, ubql-1, ugt-11, ugt-20, ugt-64, ugt-9, unc-112, unc-62, urm-1, vha-8, vps-4, wht-3, wip-1, wrt-3, wwp-1, znf-207
